death domain binding
Homo sapiens, miEAA, miRPathDB GO Molecular function mature

microRNAs (12):
- hsa-miR-125a-5p
- hsa-miR-133a-3p
- hsa-miR-133b
- hsa-miR-139-5p
- hsa-miR-148a-3p
- hsa-miR-153-3p
- hsa-miR-181a-5p
- hsa-miR-184
- hsa-miR-29a-3p
- hsa-miR-29b-3p
- hsa-miR-29c-3p
- hsa-miR-34a-5p
